# negative regulation of cardiac muscle hypertrophy in response to stress

Organism: Homo sapiens
Source: Gene Ontology annotations
Aspect: biological process
Evidence codes: IEA electronic annotation; IMP mutant phenotype; ISS sequence or structural similarity

Any process that stops, prevents or reduces the frequency, rate or extent of cardiac muscle hypertrophy in response to stress.

Genes annotated directly (10):
- APLNR (apelin receptor): involved in, ISS PMID:22810587
- ATP2B4 (ATPase plasma membrane Ca2+ transporting 4): involved in, IMP PMID:19287093; IEA
- ERRFI1 (ERBB receptor feedback inhibitor 1): involved in, IEA
- FOXO1 (forkhead box O1): involved in, ISS
- LMNA (lamin A/C): involved in, ISS; IEA
- MIR214 (microRNA 214): involved in, ISS (occurs in male organism) PMID:27162619
- MIR25 (microRNA 25): involved in, ISS (occurs in adult organism)
- MLIP (muscular LMNA interacting protein): involved in, ISS
- PPARG (peroxisome proliferator activated receptor gamma): acts upstream of or within, ISS (occurs in right ventricle myocardium; part of cellular response to hypoxia) PMID:29695452
- SMAD3 (SMAD family member 3): involved in, IEA

Identifier: GO:1903243
Synonyms: down regulation of cardiac muscle hypertrophy in response to stress; down-regulation of cardiac muscle hypertrophy in response to stress; downregulation of cardiac muscle hypertrophy in response to stress
Parent terms: is a negative regulation of cardiac muscle hypertrophy; is a negative regulation of cardiac muscle adaptation; is a regulation of cardiac muscle hypertrophy in response to stress
Regulates: negatively regulates cardiac muscle hypertrophy in response to stress
